Organism: Homo sapiens
Source: Harmonizome dataset DISEASES Text-mining Gene-Disease Association Evidence Scores
Set type: disease
Association: gene-disease associations from automated text-mining of biomedical literature
Measurement: association by text-mining

Genes (38):
TNFRSF1B, RAB12, C4B, DCD, H1-1, TNF, NUP153, IL17C, CHRNA4, CHAT, MRAP, CCL20, TARS1, CAMP, AMY2A, ATG16L1, MS4A2, SSTR1, HLA-C, IL17A, HLA-A, CD79A, CXCL8, CALCA, NDUFA5,
ACHE, HSPD1, CFB, PLEK, IKBKG, PIP, CCR6, CYP27B1, IL6, PRTN3, NPS, TIA1, OAT

Gene set: pustulosis of palm and sole
